Organism: Rattus norvegicus
Source: Gene Ontology annotations
Aspect: biological process
Evidence codes: IEA electronic annotation; ISO sequence orthology; ISS sequence or structural similarity

Genes annotated directly (1):
- Abcc1 (ATP binding cassette subfamily C member 1): involved in, ISS; IEA; ISO

Further genes annotated to more specific terms (9):
- Abcc4 (ATP binding cassette subfamily C member 4)
- Abcc5 (ATP binding cassette subfamily C member 5)
- Lrrc8a (leucine rich repeat containing 8 VRAC subunit A)
- Lrrc8b (leucine rich repeat containing 8 VRAC subunit B)
- Lrrc8c (leucine rich repeat containing 8 VRAC subunit C)
- Lrrc8e (leucine rich repeat containing 8 VRAC subunit E)
- Shoc2 (SHOC2 leucine-rich repeat scaffold protein)
- Slc19a1 (solute carrier family 19 member 1)
- Slc46a2 (solute carrier family 46, member 2)

GO term: cyclic nucleotide transport
The directed movement of a cyclic nucleotide, any nucleotide in which phosphate group is in diester linkage to two positions on the sugar residue, into, out of or within a cell.
Identifier: GO:0070729
Parent terms: is a nucleotide transport
Child terms with annotated genes: cAMP transport (2); cGMP transport (1); cyclic-GMP-AMP transmembrane import across plasma membrane (7)
